Curated Gene Ontology annotations of one organism
Evidence codes: ISS sequence or structural similarity

cytoplasm (cellular component, GO:0005737)
- SRY (Sex-determining region Y protein): located in, ISS

extracellular region (cellular component, GO:0005576)
- GH1 (Somatotropin): located in, ISS

mitochondrial inner membrane (cellular component, GO:0005743)
- MT-CYB (Cytochrome b): located in, ISS

nuclear speck (cellular component, GO:0016607)
- SRY: located in, ISS

nucleus (cellular component, GO:0005634)
- SRY: located in, ISS

insulin secretion (biological process, GO:0030073)
- GH1: involved in, ISS

Organism: Bos frontalis
